Cell type: Stem cell, Small intestine, Small intestine adenocarcinoma
Species: Homo sapiens
Database: CellMarker 2.0
Cell Ontology: CL:0000034
Papers: OLFM4-RET fusion is an oncogenic driver in small intestine adenocarcinoma. Oncogene 2021 (PMID 34675408)
Tissue: Small intestine
Condition: Small intestine adenocarcinoma

Marker genes (1):
- OLFM4 (olfactomedin 4): experiment (PMID 34675408)
